abnormal circulating homocysteine level
Mus musculus (genes given as human orthologs), Harmonizome dataset MPO Gene-Phenotype Associations

aberrant amount in the blood of sulfur-containing alpha-amino acid found in the plasma; blood levels are regulated by folic acid, vitamin B6 and vitamin B12 (Mammalian Phenotype Ontology, MP_0006076)

Link: http://www.informatics.jax.org/searches/Phat.cgi?id=MP:0006076
Set type: phenotype
Association: gene-phenotype associations from phenotyping studies of knockout mice
Measurement: association by various assays depending on phenotype

Genes (8):
CTH, CBS, APOE, FOLR1, CD320, MTRR, MTHFR, SLC46A1
